Organism: Homo sapiens
Source: TransmiR v3, ChIP-seq

Level 1: binding at a predicted promoter (18):
hsa-mir-12136 hsa-mir-1258 hsa-mir-1284 hsa-mir-3666 hsa-mir-4485 hsa-mir-4486 hsa-mir-4521 hsa-mir-4720 hsa-mir-4740 hsa-mir-4793 hsa-mir-548b hsa-mir-6745 hsa-mir-6787 hsa-mir-6829 hsa-mir-7-3 hsa-mir-7108 hsa-mir-873 hsa-mir-876

Level 2: binding at a promoter supported by high-throughput data (4):
hsa-mir-4641 hsa-mir-4655 hsa-mir-4765 hsa-mir-6884

Transcription factor: GZF1 (GDNF inducible zinc finger protein 1)
